Organism: Homo sapiens
Source: miEAA, NPInter mature

microRNAs (1):
hsa-miR-106a-3p

microRNA set: RP11-328M4.2
